Organism: Homo sapiens
Source: ChEA3 tissue library, all tissues
Content: genes co-expressed with the factor in samples of this tissue

Co-expressed genes (300):
OLIG1, OLIG2, PCDHGC3, C1QL1, COL20A1, BCAN, KCNJ10, ADCYAP1R1, SMOC1, MTSS2, TNR, SCD5, CSPG5, GFAP, LRIG1, PMP2, FAM181B, GPR37L1, DAAM2, GPRC5B, GPR17, LHFPL3, NDRG2, PLXNB3, PLEKHB1,
ZCCHC24, AQP4, THRA, CADM4, GALNT13, LRP4, GABBR1, KCNIP3, ZDHHC22, CLIP2, TSC22D4, DCLK2, VIPR2, BAALC, SHD, NCAN, ATP1B2, HIP1R, TMEM100, TNK2, DDR1, MAPK8IP1, NRXN2, MEGF11, APC2,
TTYH2, MLC1, FAM168A, MMD2, PSD2, NFIX, CRYAB, B3GAT1, CHADL, ABAT, ZNF488, ATP1A2, CERS1, RASL10A, GDF1, NLGN2, EPN2, SLC22A17, SLAIN1, PCDHGB2, QKI, PAQR6, OLFM2, SPARCL1, GRIK3,
IL17D, ETNPPL, NEU4, ARNT2, DSCAML1, ATOH8, ETV1, RND2, RGMA, GPM6B, ARHGEF4, CTNND2, SYT11, ELFN2, ACAP3, ABCA2, HIPK2, NLGN3, CDH20, SLC6A1, S100B, PDZD4, SLC25A18, PCDHGB7, NACC2,
CNP, CDK18, PLP1, CACNG7, ASIC1, ZBTB47, MBP, METRN, SDC3, GNAO1, RTKN, HAPLN2, FXYD6, DTNA, COLGALT2, MAG, FGF1, SEZ6L, BCR, MOG, APBA2, FAM222A, SEPTIN8, DGCR2, ASPNAT,
ADGRB1, ADGRB2, CARNS1, CADM2, SIRT2, TAFA5, TRIM9, PHYHIPL, FMNL2, HES6, HCN2, ENHO, VXN, MAPT, GDI1, RAB31, ADORA1, ITM2C, NKAIN4, SLC1A2, NCAM1, ADCY8, RASSF4, ADAM22, AHCYL1,
CLIP3, KCNQ2, TMEM235, MTURN, PTGDS, PRR18, RAP2A, KCNJ9, TPPP, FAM131B, PHLPP1, HTRA1, ASIC4, MVB12B, LGI3, CACNG4, CRTAC1, LRRC4B, TMEM132E, GLUD1, DLGAP1, WSCD1, KIF1A, ITPK1, SHC2,
CASKIN1, APOE, PCSK1N, SLC25A23, ANGPTL2, APLP1, RHOB, LMTK1, NRCAM, LRRC8A, ATN1, ZNF853, RALGDS, MAPK4, RAPGEF4, B4GALNT4, BRINP2, DBNDD2, SEPTIN4, SCAMP5, SLIT1, DLL3, DNAJB2, CDK2AP1, EBF4,
FAIM2, WASF3, DSCAM, ERMN, INSYN1, FYN, TTYH1, SMIM45, FEZ1, ATP6V0E2, PSD, BRSK1, SCARA3, PODXL2, DENND5A, FA2H, CERCAM, GTF2IP4, MAP1A, TMEM151A, PIK3R1, ARHGEF25, TUBB4A, KIAA1755, NXPH3,
COL11A2, ATCAY, PACS2, WBP2, PLEKHH1, PID1, JPH3, ADGRG1, KAT2A, LMTK3, GRID1, MOBP, SHC3, GRIK4, BCAS1, SEPTIN3, DIPK1C, ZNF358, SLC4A4, ADGRL1, SHISA7, RUNDC3A, RNF112, RTP5, MAPK8IP2,
PCDH15, ARHGAP31, STMN3, NTSR2, TRIL, PHLDB1, CORO2B, PCDHGA11, TSPAN7, MYRF, LLGL1, C14orf132, TNPO2, TMEM179, SMARCD3, NTRK2, KCNN3, NMB, LIMS2, TMOD2, SCG3, NFASC, DLG4, ATP9A, TSPAN11,
LHFPL4, EFHD1, RHBDL3, SRCIN1, CD81, PCDHGC4, PIANP, RASSF2, KIF5A, MARCKSL1, HIP1, ABR, APBB1, TOM1L2, LSAMP, CASTOR3P, PTPRA, GAREM2, GRIA4, SEPTIN5, CADM3, RAB6B, CNTN1, TMEM59L, NPTXR

Transcription factor: SOX8 (SRY-box transcription factor 8)
